# glycine N-benzoyltransferase activity

Organism: Canis lupus familiaris
Source: Gene Ontology annotations
Aspect: molecular function
Evidence codes: IBA biological aspect of ancestor; IEA electronic annotation

Catalysis of the reaction: benzoyl-CoA + glycine = N-benzoylglycine + CoA + H+.

Genes annotated directly (1):
- GLYAT (glycine-N-acyltransferase): enables, IEA; IBA

Identifier: GO:0047962
Parent terms: is a acyltransferase activity, transferring groups other than amino-acyl groups
